Supression Of HMGB1 Mediated Inflammation By THBD WP4479
Homo sapiens, Enrichr library WikiPathway 2023 Human

Set type: genes taking part in a curated pathway
Resource: https://www.wikipathways.org/

Genes (9):
RELA, IKBKB, NFKBIA, AGER, IKBKG, HMGB1, NFKB1, CHUK, THBD
